Organism: Homo sapiens
Source: Gene Ontology annotations
Aspect: molecular function
Evidence codes: IEA electronic annotation

Genes annotated directly (1):
- HMGB1 (high mobility group box 1): enables, IEA

Further genes annotated to more specific terms (3):
CAMK2N2, CAMK2N1, CIB1

GO term: calcium-dependent protein kinase regulator activity
Modulates the activity of a calcium-dependent protein kinase, an enzyme which phosphorylates a protein in a calcium-dependent manner.
Identifier: GO:0010858
Parent terms: is a protein kinase regulator activity
Child terms with annotated genes: calcium-dependent protein kinase inhibitor activity (3)
